Organism: Homo sapiens
Source: miEAA, GO Annotations indirect mature

microRNAs (12):
- hsa-miR-129-5p
- hsa-miR-2113
- hsa-miR-2278
- hsa-miR-31-5p
- hsa-miR-335-5p
- hsa-miR-3688-5p
- hsa-miR-4474-3p
- hsa-miR-5010-3p
- hsa-miR-6809-5p
- hsa-miR-6832-3p
- hsa-miR-7108-5p
- hsa-miR-891a-3p

microRNA set: positive regulation of immunoglobulin production in mucosal tissue (GO:2000558)
